negative regulation of cell population proliferation (GO:0008285)
Arabidopsis thaliana, miEAA, GO Annotations indirect mature

microRNAs (3):
ath-miR396a-5p, ath-miR396b-5p, ath-miR159a
